microRNA set: GO0045987 positive regulation of smooth muscle contraction
Species: Mus musculus
Database: miEAA, miRWalk GO mature

microRNAs (10):
mmu-miR-223-3p, mmu-miR-362-5p, mmu-miR-124-3p, mmu-miR-19b-3p, mmu-miR-340-5p, mmu-miR-101a-3p, mmu-miR-1a-3p, mmu-miR-199a-3p, mmu-miR-133a-3p, mmu-miR-301b-3p
